Organism: Xenopus laevis
Source: Alliance of Genome Resources disease annotations
Evidence codes: IEA electronic annotation

Associated genes (13):
- arhgef10l.L (Rho guanine nucleotide exchange factor 10 like L homeolog): implicated via orthology, IEA based on ARHGEF10L (Hsa)
- ncam1.L (neural cell adhesion molecule 1 L homeolog): marker via orthology, IEA based on NCAM1 (Hsa)
- map2k4.S (mitogen-activated protein kinase kinase 4 S homeolog): implicated via orthology, IEA based on MAP2K4 (Hsa)
- pten.L (phosphatase and tensin homolog L homeolog): marker via orthology, IEA based on PTEN (Hsa)
- ncam1.S (neural cell adhesion molecule 1 S homeolog): marker via orthology, IEA based on NCAM1 (Hsa)
- ehf.L (ETS homologous factor L homeolog): marker via orthology, IEA based on EHF (Hsa)
- wt1.S (WT1 transcription factor S homeolog): marker via orthology, IEA based on WT1 (Hsa)
- ccng1.L (cyclin G1 L homeolog): marker via orthology, IEA based on CCNG1 (Hsa)
- wt1.L (WT1 transcription factor L homeolog): marker via orthology, IEA based on WT1 (Hsa)
- map2k4.L (mitogen-activated protein kinase kinase 4 L homeolog): implicated via orthology, IEA based on MAP2K4 (Hsa)
- pten.S (phosphatase and tensin homolog S homeolog): marker via orthology, IEA based on PTEN (Hsa)
- ehf.S (ETS homologous factor S homeolog): marker via orthology, IEA based on EHF (Hsa)
- ccng1.S (cyclin G1 S homeolog): marker via orthology, IEA based on CCNG1 (Hsa)

Disease: ovarian serous carcinoma
An ovarian carcinoma that has material basis in the lining of the ovary and produces a serum-like fluid.
Identifier: DOID:0050933
Synonyms: serous carcinoma of ovary
Parent terms: is a ovarian carcinoma
